Organism: Canis lupus familiaris
Source: Gene Ontology annotations
Aspect: molecular function
Evidence codes: IEA electronic annotation

Genes annotated directly (3):
- L3MBTL2 (L3MBTL histone methyl-lysine binding protein 2): enables, IEA
- MBTD1 (mbt domain containing 1): enables, IEA
- NCAPD3 (non-SMC condensin II complex subunit D3): enables, IEA

GO term: histone H4K20me1 reader activity
A histone reader that recognizes a histone H4 monomethylated at lysine 20.
Identifier: GO:0140117
Parent terms: is a histone H4 reader activity
